Therapeutic Target Database, clinical trial target

Drugs by highest clinical status
Phase 1: OMS527


Target: Phosphodiesterase 7 (PDE7)
